# histone H1N76/N77 asparagine deamidase activity

Organism: Danio rerio
Source: Gene Ontology annotations
Aspect: molecular function
Evidence codes: ISS sequence or structural similarity

Catalysis of the reaction: histone H1 L-asparagine [positions 76 and 77] + H2O = histone H1 L-aspartate [positions 76 and 77] + NH4+.

Genes annotated directly (1):
- ctps1a (CTP synthase 1a): enables, ISS

Identifier: GO:0160264
Parent terms: is a histone H1 asparagine deamidase activity
